Set: negative regulation of release of cytochrome c from mitochondria
Species: Homo sapiens
Database: Harmonizome dataset GO Biological Process Annotations
Description: Any process that decreases the rate, frequency or extent of release of cytochrome c from mitochondria, the process in which cytochrome c is enabled to move from the mitochondrial intermembrane space into the cytosol, which is an early step in apoptosis and leads to caspase activation. (Gene Ontology, GO_0090201)
Link: http://amigo.geneontology.org/amigo/term/GO:0090201
Set type: biological process
Association: gene-biological process associations from curated gene annotations
Measurement: association by literature curation

Genes (18):
- PRELID1 (PRELI domain containing 1)
- LMNA (lamin A/C)
- NOL3 (nucleolar protein 3)
- PSMD10 (proteasome 26S subunit, non-ATPase 10)
- HIGD1A (HIG1 hypoxia inducible domain family member 1A)
- PPIF (peptidylprolyl isomerase F)
- TRIAP1 (TP53 regulated inhibitor of apoptosis 1)
- PRKN (parkin RBR E3 ubiquitin protein ligase)
- HGF (hepatocyte growth factor)
- ARRB2 (arrestin beta 2)
- OPA1 (OPA1 mitochondrial dynamin like GTPase)
- GPX1 (glutathione peroxidase 1)
- BCL2L1 (BCL2 like 1)
- FXN (frataxin)
- AVP (arginine vasopressin)
- IGF1 (insulin like growth factor 1)
- AKT1 (AKT serine/threonine kinase 1)
- PARL (presenilin associated rhomboid like)
